Organism: Homo sapiens
Source: Probes & Drugs

Targets (22):
- ADRA2A (adrenoceptor alpha 2A): biochemical pActivity 6.41
- GAA (alpha glucosidase): biochemical pActivity 6.55
- KDM4E (lysine demethylase 4E): biochemical pActivity 4.9
- ADRB1 (adrenoceptor beta 1): biochemical pActivity 5.22
- ADRB3 (adrenoceptor beta 3): biochemical pActivity 5.22
- ADRA1A (adrenoceptor alpha 1A): agonist; biochemical pActivity 5.4; cellular pActivity 8.38
- SLC6A3 (solute carrier family 6 member 3): biochemical pActivity 4.53
- HTR7 (5-hydroxytryptamine receptor 7): biochemical pActivity 5.96
- HIF1A (hypoxia inducible factor 1 subunit alpha): biochemical pActivity 6.8
- ADRA2B (adrenoceptor alpha 2B): biochemical pActivity 6.41
- ADRB2 (adrenoceptor beta 2): biochemical pActivity 5.22
- DRD3 (dopamine receptor D3): biochemical pActivity 5.36
- NFKB1 (nuclear factor kappa B subunit 1): biochemical pActivity 5.45
- ADRA1B (adrenoceptor alpha 1B): agonist; biochemical pActivity 5.46; drug target
- DRD1 (dopamine receptor D1): biochemical pActivity 4.74; cellular pActivity 5.5
- ADRA1D (adrenoceptor alpha 1D): agonist; biochemical pActivity 5.95
- ADRA2C (adrenoceptor alpha 2C): biochemical pActivity 6.41
- DRD2 (dopamine receptor D2): agonist
- BLM (BLM RecQ like helicase): biochemical pActivity 4.25
- HTR1A (5-hydroxytryptamine receptor 1A): biochemical pActivity 5.88
- TSHR (thyroid stimulating hormone receptor): biochemical pActivity 4.7
- LMNA (lamin A/C): biochemical pActivity 5.52

Compound: phenylephrine
